# establishment of tissue polarity

Organism: Rattus norvegicus
Source: Gene Ontology annotations
Aspect: biological process
Evidence codes: IDA direct assay

Coordinated organization of groups of cells in a tissue, such that they all orient to similar coordinates.

Genes annotated directly (1):
- Hnf4a (hepatocyte nuclear factor 4, alpha): involved in, IDA PMID:12749857

Further genes annotated to more specific terms (27):
- Alms1 (ALMS1, centrosome and basal body associated protein)
- Astn2 (astrotactin 2)
- Brsk1 (BR serine/threonine kinase 1)
- Brsk2 (BR serine/threonine kinase 2)
- Celsr1 (cadherin, EGF LAG seven-pass G-type receptor 1)
- Cplane1 (ciliogenesis and planar polarity effector complex subunit 1)
- Cthrc1 (collagen triple helix repeat containing 1)
- Dlg3 (discs large MAGUK scaffold protein 3)
- Erbb4 (erb-b2 receptor tyrosine kinase 4)
- Exoc5 (exocyst complex component 5)
- Fat4 (FAT atypical cadherin 4)
- Foxf2 (forkhead box F2)
- Fuz (fuzzy planar cell polarity protein)
- Fzd3 (frizzled class receptor 3)
- Fzd6 (frizzled class receptor 6)
- Grhl3 (grainyhead-like transcription factor 3)
- Ift20 (intraflagellar transport 20)
- Intu (inturned planar cell polarity protein)
- Pafah1b1 (platelet-activating factor acetylhydrolase 1b, regulatory subunit 1)
- Ptk7 (protein tyrosine kinase 7)
- Rpgrip1l (Rpgrip1-like)
- Tp63 (tumor protein p63)
- Ttc8 (tetratricopeptide repeat domain 8)
- Vangl2 (VANGL planar cell polarity protein 2)
- Wdr1 (WD repeat domain 1)
- Wnt5a (Wnt family member 5A)
- Wnt9b (Wnt family member 9B)

Identifier: GO:0007164
Parent terms: is a anatomical structure morphogenesis
Child terms with annotated genes: establishment of planar polarity (27)
